# Osteoclast, Bone

Organism: Homo sapiens
Source: CellMarker 2.0
Tissue: Bone
Condition: normal

Marker genes (12):
- NCAM1 (neural cell adhesion molecule 1): reported as CD56; experiment (PMID 26860863)
- RUNX2 (RUNX family transcription factor 2): experiment (PMID 26860863)
- SIGLEC15 (sialic acid binding Ig like lectin 15): experiment (PMID 31911667)
- MMP9 (matrix metallopeptidase 9): experiment (PMID 31911667)
- TRAP: experiment (PMID 11426018, 17698421, 25809599, 28223547)
- OCSTAMP (osteoclast stimulatory transmembrane protein): experiment (PMID 31911667)
- DCSTAMP (dendrocyte expressed seven transmembrane protein): experiment (PMID 31911667)
- CTSK (cathepsin K): experiment (PMID 17698421, 25809599, 28223547, 31911667)
- TNFRSF11A (TNF receptor superfamily member 11a): reported as RANK; experiment (PMID 28223547, 31911667)
- THNSL2 (threonine synthase like 2): reported as SOFAT; experiment (PMID 29489507)
- CALCR (calcitonin receptor): reported as CTR; experiment (PMID 11426018, 25809599, 31911667)
- ACP5 (acid phosphatase 5, tartrate resistant): experiment (PMID 31911667)

Cell Ontology: CL:0000092
Papers: Osteoprotegerin and receptor activator of nuclear factor kappaB ligand (RANKL) regulate osteoclast formation by cells in the human rheumatoid arthritic joint. Rheumatology (Oxford, England) 2001 (PMID 11426018) | Expression analysis of nha-oc/NHA2: a novel gene selectively expressed in osteoclasts. Gene expression patterns : GEP 2007 (PMID 17698421) | HIV-1 replicates in human osteoclasts and enhances their differentiation in vitro. Retrovirology 2015 (PMID 25809599) | Early reversal cells in adult human bone remodeling: osteoblastic nature, catabolic functions and interactions with osteoclasts. Histochemistry and cell biology 2016 (PMID 26860863) | Cabozantinib targets bone microenvironment modulating human osteoclast and osteoblast functions. Oncotarget 2017 (PMID 28223547) | SOFAT as a Putative Marker of Osteoclasts in Bone Lesions. Applied immunohistochemistry & molecular morphology : AIMM 2018 (PMID 29489507) | Identification of osteoclast-osteoblast coupling factors in humans reveals links between bone and energy metabolism. Nature communications 2020 (PMID 31911667)
